halogenated hydrocarbon metabolic process
Homo sapiens, Gene Ontology annotations

The chemical reactions and pathways involving halogenated hydrocarbons, compounds derived from hydrocarbons by replacing one or more hydrogen atoms with halogen atoms. Halogens include fluorine, chlorine, bromine and iodine.

Identifier: GO:0042197
Synonyms: halogenated hydrocarbon metabolism
Parent terms: is a xenobiotic metabolic process; is a organohalogen metabolic process
Child terms with annotated genes: carbon tetrachloride metabolic process (1)
Aspect: biological process
Evidence codes: TAS traceable author statement

Genes annotated directly (1):
- CYP2E1 (cytochrome P450 family 2 subfamily E member 1): involved in, TAS
